Organism: Mus musculus
Source: miEAA, GO Annotations indirect mature

microRNAs (11):
- mmu-miR-146a-5p
- mmu-miR-146b-5p
- mmu-miR-34a-5p
- mmu-miR-139-5p
- mmu-miR-146a-3p
- mmu-miR-20a-5p
- mmu-miR-380-3p
- mmu-miR-34a-3p
- mmu-miR-17-5p
- mmu-miR-92a-3p
- mmu-miR-34c-5p

microRNA set: cardiac right atrium morphogenesis (GO:0003213)
